# Golgi ribbon formation (GO:0090161)

Organism: Rattus norvegicus
Source: miEAA, GO Annotations indirect mature

microRNAs (3):
rno-miR-17-5p, rno-miR-18a-5p, rno-miR-290
